Organism: Homo sapiens
Source: Human Phenotype Ontology gene annotations

Genes with this phenotype in their diseases (1):
- IVD (isovaleryl-CoA dehydrogenase): isovaleric acidemia (OMIM:243500)

Phenotype: Increased circulating isovaleric acid concentration
Increased concentration of isovaleric acid, a C5, branched-chain saturated fatty acid, in the blood concentration.
Identifier: HP:0033148
Synonyms: Increased circulating isovalerate; Isovalericacidemia
Parent terms: is a Abnormal circulating short-chain fatty acid concentration
